AADN04012084.1
Gallus gallus, miEAA, miRBase Chromosomes mature

microRNAs (2):
gga-miR-12266-3p gga-miR-12266-5p
